microRNA set: MT-CYB
Species: Homo sapiens
Database: miEAA, NPInter mature

microRNAs (5):
- hsa-miR-140-3p
- hsa-miR-652-3p
- hsa-miR-100-5p
- hsa-miR-744-3p
- hsa-miR-186-3p
